# megaconial type congenital muscular dystrophy

Organism: Saccharomyces cerevisiae S288C
Source: Alliance of Genome Resources disease annotations
Evidence codes: IEA electronic annotation

A congenital muscular dystrophy characterized by autosomal recessive inheritance of early-onset muscle wasting and intellectual disability with enlarged mitochondria that are more prevalent towards the periphery of the fibers that has material basis in homozygous or compound heterozygous mutation in the CHKB gene on chromosome 22q13.

Associated genes (2):
- CKI1 (bifunctional choline kinase/ethanolamine kinase CKI1): implicated via orthology, IEA based on CHKB (Hsa), Chkb (Mmu)
- EKI1 (bifunctional choline kinase/ethanolamine kinase EKI1): implicated via orthology, IEA based on CHKB (Hsa), Chkb (Mmu)

Identifier: DOID:0110632
Synonyms: congenital megaconial myopathy; congenital muscular dystrophy due to phosphatidylcholine biosynthesis defect; congenital muscular dystrophy with mitochondrial structural abnormalities; MDCMC; megaconial congenital muscular dystrophy
Parent terms: is a congenital muscular dystrophy; is a autosomal recessive disease
